Organism: Homo sapiens
Source: Harmonizome dataset GDSC Cell Line Gene Expression Profiles
Set type: cell line
Association: gene-cell line associations by differential expression of gene across cell lines
Measurement: gene expression by microarray

High expression (136):
- NEU1 (neuraminidase 1)
- ATP6V1D (ATPase H+ transporting V1 subunit D)
- RAB3IL1 (RAB3A interacting protein like 1)
- CTSD (cathepsin D)
- PPP1R11 (protein phosphatase 1 regulatory inhibitor subunit 11)
- NCOA6 (nuclear receptor coactivator 6)
- CSNK2B (casein kinase 2 beta)
- DHX16 (DEAH-box helicase 16)
- MOSPD1 (motile sperm domain containing 1)
- CHKA (choline kinase alpha)
- DYNLRB1 (dynein light chain roadblock-type 1)
- NELFE (negative elongation factor complex member E)
- MRPL17 (mitochondrial ribosomal protein L17)
- SLC9A8 (solute carrier family 9 member A8)
- ZNF432 (zinc finger protein 432)
- XPO6 (exportin 6)
- ZNF350 (zinc finger protein 350)
- EIF6 (eukaryotic translation initiation factor 6)
- RNF4 (ring finger protein 4)
- SLC25A51 (solute carrier family 25 member 51)
- TPRA1 (transmembrane protein adipocyte associated 1)
- PHYH (phytanoyl-CoA 2-hydroxylase)
- GTF2H1 (general transcription factor IIH subunit 1)
- TLR4 (toll like receptor 4)
- CDYL (chromodomain Y like)
- PSMB7 (proteasome 20S subunit beta 7)
- IGF2R (insulin like growth factor 2 receptor)
- RRAGC (Ras related GTP binding C)
- REXO4 (RNA exonuclease 4)
- TPP1 (tripeptidyl peptidase 1)
- MRPL49 (mitochondrial ribosomal protein L49)
- RNF6 (ring finger protein 6)
- GOSR2 (golgi SNAP receptor complex member 2)
- WHR1 (winged helix repair factor 1)
- NOL7 (nucleolar protein 7)
- RIC8A (RIC8 guanine nucleotide exchange factor A)
- PINK1 (PTEN induced kinase 1)
- SLC66A1 (solute carrier family 66 member 1)
- TTC1 (tetratricopeptide repeat domain 1)
- FTH1 (ferritin heavy chain 1)
- CGGBP1 (CGG triplet repeat binding protein 1)
- TMEM14B (transmembrane protein 14B)
- PLIN2 (perilipin 2)
- ECHDC1 (ethylmalonyl-CoA decarboxylase 1)
- PELO (pelota mRNA surveillance and ribosome rescue factor)
- RIOK3 (RIO kinase 3)
- SLC22A4 (solute carrier family 22 member 4)
- CEBPB (CCAAT enhancer binding protein beta)
- TRIM38 (tripartite motif containing 38)
- ZNF322P1 (zinc finger protein 322 pseudogene 1)
- SLC33A1 (solute carrier family 33 member 1)
- OPTN (optineurin)
- STX4 (syntaxin 4)
- CTSA (cathepsin A)
- SAP30L (SAP30 like)
- GPRASP3 (G protein-coupled receptor associated sorting protein family member 3)
- MRPL18 (mitochondrial ribosomal protein L18)
- HSPA9 (heat shock protein family A (Hsp70) member 9)
- SFTPC (surfactant protein C)
- GLRX2 (glutaredoxin 2)
- DIO2 (iodothyronine deiodinase 2)
- ACO1 (aconitase 1)
- LONRF3 (LON peptidase N-terminal domain and ring finger 3)
- EEF1E1 (eukaryotic translation elongation factor 1 epsilon 1)
- MAP1LC3B (microtubule associated protein 1 light chain 3 beta)
- IL6 (interleukin 6)
- DDIT3 (DNA damage inducible transcript 3)
- FADS1 (fatty acid desaturase 1)
- STK4 (serine/threonine kinase 4)
- HLA-G (major histocompatibility complex, class I, G)
- MRPS18B (mitochondrial ribosomal protein S18B)
- PSMD9 (proteasome 26S subunit, non-ATPase 9)
- ATG13 (autophagy related 13)
- SNX24 (sorting nexin 24)
- PSG2 (pregnancy specific beta-1-glycoprotein 2)
- ZSCAN26 (zinc finger and SCAN domain containing 26)
- VAC14 (VAC14 component of PIKFYVE complex)
- RAD50 (RAD50 double strand break repair protein)
- DNAJC1 (DnaJ heat shock protein family (Hsp40) member C1)
- RNF114 (ring finger protein 114)
- PODXL (podocalyxin like)
- EIF5A2 (eukaryotic translation initiation factor 5A2)
- PSG5 (pregnancy specific beta-1-glycoprotein 5)
- MAN2B2 (mannosidase alpha class 2B member 2)
- NCBP2 (nuclear cap binding protein subunit 2)
- GATC (glutamyl-tRNA amidotransferase subunit C)
- PSG9 (pregnancy specific beta-1-glycoprotein 9)
- CPA3 (carboxypeptidase A3)
- NQO2 (N-ribosyldihydronicotinamide:quinone dehydrogenase 2)
- CCNH (cyclin H)
- UPP1 (uridine phosphorylase 1)
- ERP29 (endoplasmic reticulum protein 29)
- SUPT20H (SPT20 homolog, SAGA complex component)
- ARFGEF2 (ARF guanine nucleotide exchange factor 2)
- HMGCL (3-hydroxy-3-methylglutaryl-CoA lyase)
- TRPC4AP (transient receptor potential cation channel subfamily C member 4 associated protein)
- OLR1 (oxidized low density lipoprotein receptor 1)
- ZSCAN16 (zinc finger and SCAN domain containing 16)
- DNAJC13 (DnaJ heat shock protein family (Hsp40) member C13)
- TXNL4B (thioredoxin like 4B)
- DNAJA1 (DnaJ heat shock protein family (Hsp40) member A1)
- UBN1 (ubinuclein 1)
- ATF6 (activating transcription factor 6)
- NAPA (NSF attachment protein alpha)
- FOLR3 (folate receptor gamma)
- IDH1 (isocitrate dehydrogenase (NADP(+)) 1)
- M6PR (mannose-6-phosphate receptor, cation dependent)
- MMP3 (matrix metallopeptidase 3)
- LZTFL1 (leucine zipper transcription factor like 1)
- STIM1 (stromal interaction molecule 1)
- TIMP4 (TIMP metallopeptidase inhibitor 4)
- PSG3 (pregnancy specific beta-1-glycoprotein 3)
- STAM (signal transducing adaptor molecule)
- OXSR1 (oxidative stress responsive kinase 1)
- ZFPL1 (zinc finger protein like 1)
- CDK5RAP1 (CDK5RAP1 mitochondrial tRNA methylthiotransferase)
- CSF2RA (colony stimulating factor 2 receptor subunit alpha)
- HLA-F (major histocompatibility complex, class I, F)
- PTPN1 (protein tyrosine phosphatase non-receptor type 1)
- BAP1 (BRCA1 associated deubiquitinase 1)
- AKR1B1 (aldo-keto reductase family 1 member B)
- RND3 (Rho family GTPase 3)
- NPC1 (NPC intracellular cholesterol transporter 1)
- ATP6V1H (ATPase H+ transporting V1 subunit H)
- PSG1 (pregnancy specific beta-1-glycoprotein 1)
- SERPINB8 (serpin family B member 8)
- AOX1 (aldehyde oxidase 1)
- EIF4G2 (eukaryotic translation initiation factor 4 gamma 2)
- TOM1 (target of myb1 membrane trafficking protein)
- ADORA2B (adenosine A2b receptor)
- NSMAF (neutral sphingomyelinase activation associated factor)
- RNF10 (ring finger protein 10)
- DRAM1 (DNA damage regulated autophagy modulator 1)
- HRH1 (histamine receptor H1)
- CYB5R4 (cytochrome b5 reductase 4)
- TRAPPC2L (trafficking protein particle complex subunit 2L)

Low expression (245):
COMT, GGA1, OAT, RCN3, TAOK1, MYCBP, TAS2R1, COL2A1, BMP5, SNRPA, CTTNBP2NL, DPYS, GEMIN7, SRSF2, IL16, SUMO4, GRID2, CLSTN3, ASCL2, KCNJ3, COQ8B, APOD, FKSG49, CYP2J2, RABGAP1L,
BCS1L, BTG2, GRIK4, NF2, SLC27A5, ZNF324B, CFP, RPS15, EIF4E2, FGFR4, HSD3B1, CACNA1G, KIAA1654, DGCR5, SNRPG, TESMIN, LAD1, HKDC1, DZIP3, REC8, TENT2, TCERG1, PTEN, RBM25, NUDT18,
PAPOLG, SGSM2, LOC400655, PAPSS1, TSKS, EXOSC1, ITFG2, IGSF1, STXBP5L, PLCH1, RNF39, MZF1, CACNB4, ABHD17A, CA9, CYP4F11, NKX2-8, CNKSR2, HMGXB4, CABP1, CDK3, COX7A2, NACC1, PPP2R2A, PAQR3,
EIF4E, SYNGR3, SNRNP70, TTF2, ACE, SUMO2, ACP3, POLR2H, VEZT, IKZF5, EML3, CDK11A, CDH15, SRY, ASPN, ADRA1D, MRPL44, ITSN2, GLRA2, CADM3, RUFY2, TRA2A, CCDC57, LAT2, GRK4,
OLIG2, AUTS2, LIG1, H2AC4, BTAF1, NOX1, ALOXE3, IGFLR1, TAF9B, OVOL1, SIDT2, HNRNPA1, PDE1B, TNFSF11, ZNF587, RABAC1, HERC1, ATG4B, RUFY3, PCMTD2, SON, KIR2DS1, HIC2, AVPR1B, TFF1,
NPAS1, NCAM2, ASIC2, RECQL5, PLEKHA5, MBNL3, NEUROG2, NTN3, SEMA3D, HBE1, SIGLEC5, SUGP1, KIR2DS5, TLX2, PPP3R1, CD2, EPHB3, MREG, SLC25A16, FPR2, GML, SFRP4, DKKL1, SUN1, F12,
CHD9, IL27RA, RBFOX1, IBSP, AP1M2, GNMT, PMS2P3, RGS3, ITGB1BP2, EEF2, SFTPD, SERPINB2, GPA33, SORBS1, MRTFA, SLC13A3, ACTR1B, ARL17A, USP21, RIMBP2, FAM120C, CELA3B, FKBP5, CBX2, KHDRBS3,
ARHGAP19, FAABTP, LSM5, GPR162, RBL2, PILRB, FHL3, MAGEA10, ENTPD3, DPPA4, CCR8, GCDH, RPL38, ZC3H7B, RHBDF2, FLJ11710, TM2D3, NUP37, RPS25, LSR, BBOX1, GDF9, PTGIR, UMOD, PPFIA4,
HOXA7, METAP1, MMP8, DBT, GDNF, ITPKC, MAB21L1, UBE3B, PLVAP, UBA52, EPS8L3, LMX1B, LOC51145, FCGRT, OR10H1, ATG16L1, MYO1F, PGF, DYRK4, SSR2, CEP152, ZBTB17, SCUBE3, CYP11B1, NR4A1,
SHC2, EPS8L1, GUCA2A, MAST1, TUBAL3, DAPK2, ZNF549, ITGB7, LPCAT1, RBMX, TRIM28, AVPR1A, GABPB1-IT1, ALPK3, DND1, TENT5C, E2F2, CLDN11, PGAP1, ZNF551

Gene set: J82
